Organism: Homo sapiens
Source: Gene Ontology annotations
Aspect: molecular function
Evidence codes: IBA biological aspect of ancestor; IDA direct assay; IEA electronic annotation

Genes annotated directly (2):
- PTPMT1: enables, IBA; IEA
- SYNJ1 (synaptojanin 1): enables, IDA PMID:33349335; IEA

GO term: phosphatidylinositol-5-phosphate phosphatase activity
Catalysis of the reaction: a 1,2-diacyl-sn-glycero-3-phospho-(1D-myo-inositol-5-phosphate) + H2O = a 1,2-diacyl-sn-glycero-3-phospho-(1D-myo-inositol) + phosphate.
Identifier: GO:0102091
Synonyms: phosphatidylinositol-5-phosphate 5-phosphatase activity
Parent terms: is a phosphatidylinositol phosphate 5-phosphatase activity; is a phosphatidylinositol monophosphate phosphatase activity
